Organism: Canis lupus familiaris
Source: Gene Ontology annotations
Aspect: molecular function
Evidence codes: IEA electronic annotation

Genes annotated directly (1):
- RNF20 (ring finger protein 20): enables, IEA

GO term: histone H2B C-terminal K residue ubiquitin ligase activity
Catalysis of the transfer of a ubiquitin molecule to a histone 2B at the conserved C-terminal lysine (K) residue. The last K residue is at position 119 in fission yeast, 123 in budding yeast, and 120 in mammals.
Identifier: GO:0140850
Synonyms: histone H2B conserved C-terminal lysine ubiquitin ligase activity; histone H2B-K120 ubiquitin ligase activity; histone H2BK120 ubiquitin ligase activity; histone ubiquitin ligase activity (H2B-K120 specific)
Parent terms: is a histone H2B ubiquitin ligase activity
